Progressive Neurological Conditions (part 14 of 15)
Homo sapiens, PanelApp Australia gene panels (green: diagnostic grade; amber: borderline; red: low evidence)

Parent terms: is a Neurology and neurodevelopmental disorders

Genes on the panel, continued:
- SUMF1: green, (biallelic; Multiple sulfatase deficiency (MIM#272200)) PMID:17360554 PMID:25885655; (biallelic; General Leukodystrophy & Mitochondrial Leukoencephalopathy; Multiple sulfatase deficiency) | red, (biallelic; Multiple sulfatase deficiency MIM#272200) PMID:36980153 PMID:36959582
- SUOX: green, (biallelic; Sulfite oxidase deficiency, MIM# 272300) PMID:27289259 PMID:23250141; (biallelic; Sulfite oxidase deficiency, MIM#	272300) PMID:9428520 PMID:15952210; (biallelic; Sulfite oxidase deficiency, MIM# 272300) PMID:9428520 PMID:15952210; (biallelic; Sulfite oxidase deficiency MIM#272300) PMID:9600976 PMID:28933809
- SUPV3L1: amber, (biallelic; Mitochondrial disease, MONDO:0044970) PMID:39596606 PMID:35023579
- SURF1: green, (biallelic; Leigh syndrome, due to COX IV deficiency; Mitochondrial Leukoencephalopathy); (biallelic; Leigh syndrome, due to COX IV deficiency, 256000; HMSN); (biallelic; Charcot-Marie-Tooth disease, type 4K MIM#616684; Mitochondrial complex IV deficiency, nuclear type 1 MIM#220110) PMID:9843204 PMID:9837813; (biallelic; Leigh syndrome, due to COX IV deficiency, MIM#	256000) PMID:19780766; 1 more
- SV2A: amber, (both monoallelic and biallelic (but biallelic mutations cause a more severe disease form); Neurodevelopmental disorder, MONDO:0700092, SV2A-related; Developmental and epileptic encephalopathy 113, MIM# 620772)
- SV2B: red, (unknown; seizures) PMID:23617838 PMID:23937191
- SVBP: green, (biallelic; Neurodevelopmental disorder with ataxia, hypotonia, and microcephaly, 618569) PMID:31363758 PMID:30607023 | amber, (biallelic; Spastic paraplegia 94, autosomal recessive, MIM#	621150) PMID:39412222
- SVIL: amber, (biallelic; Myofibrillar myopathy 10 (MIM#619040)) PMID:32779703
- SYN1: green, (x-linked; Epilepsy, X-linked, with variable learning disabilities and behaviour disorders, MIM# 300491; Intellectual developmental disorder, X-linked 50, MIM# 300115) PMID:14985377 PMID:21441247
- SYNCRIP: amber, (monoallelic; Neurodevelopmental disorder, MONDO:0700092, SYNCRIP-related; Global developmental delay) PMID:34157790 PMID:30504930
- SYNE1: green, (biallelic; Spinocerebellar ataxia, autosomal recessive 8, MIM#	610743) PMID:23325900 PMID:27086870; (monoallelic; Emery-Dreifuss muscular dystrophy 4, autosomal dominant 612998) | red, (monoallelic; Neurodevelopmental disorder, MONDO:0700092) PMID:37096302
- SYNGAP1: green, (monoallelic; Intellectual disability, autosomal dominant 5, MIM # 612621) PMID:26079862 | amber, (monoallelic; Autosomal dominant mental retardation 5, 612621) PMID:26989088
- SYNJ1: green, (biallelic; Parkinson disease 20, early-onset, MIM# 615530) PMID:23804563 PMID:23804577; (biallelic; juvenile Parkinsonism; Parkinson disease 20, early-onset); (biallelic; Developmental and epileptic encephalopathy 53, MIM# 617389) PMID:32435303 PMID:27435091
- SYT1: green, (monoallelic; Baker-Gordon syndrome MIM#618218) PMID:30107533
- SYT14: red, (biallelic; ?Spinocerebellarataxia,autosomalrecessive11,614229) PMID:21835308
- SYT2: green, (monoallelic; Myasthenic syndrome, congenital, 7, presynaptic; HMSN) PMID:25192047 PMID:30533528
- SZT2 (SZT2 subunit of KICSTOR complex): green, (biallelic; Developmental and epileptic encephalopathy 18, OMIM #615476) PMID:23932106 PMID:30560016
- TACO1 (translational activator of cytochrome c oxidase I): green, (biallelic; Mitochondrial Leukoencephalopathy); (biallelic; Mitochondrial complex IV deficiency, nuclear type 8, MIM#	619052) PMID:19503089 PMID:20727754
- TAF15: amber, (monoallelic; Amyotrophic lateral sclerosis; Frontotemporal dementia) PMID:28889094; (monoallelic; Amyotrophic lateral sclerosis) PMID:21438137 PMID:22065782
- TAF1C: green, (biallelic; complex neurodevelopmental disorder, TAF1C-related, MONDO:0100038) PMID:40371665 PMID:32779182 | amber, (biallelic; Neurodevelopmental disorder (MONDO#0700092), TAF1C-related) PMID:32779182
- TAF8: green, (biallelic; Neurodevelopmental disorder with severe motor impairment, absent language, cerebral hypomyelination, and brain atrophy, MIM# 619972) PMID:29648665 PMID:35759269
- TAFAZZIN: green, (x-linked; Barth syndrome, MIM# 302060); (x-linked; Barth syndrome MIM#302060) PMID:26845103
- TALDO1: green, (biallelic; Transaldolase deficiency	, MIM#606003)
- TAMM41: green, (biallelic; Combined oxidative phosphorylation deficiency-56 (COXPD56), MIM#620139) PMID:35321494 PMID:29253589; (biallelic; Combined oxidative phosphorylation deficiency-56 (COXPD56), MIM#620139; hypotonia) PMID:35321494 PMID:29253589
- TANC2: green, (monoallelic; Intellectual developmental disorder with autistic features and language delay, with or without seizures MIM#618906)
- TANGO2: green, (biallelic; Metabolic encephalomyopathic crises, recurrent, with rhabdomyolysis, cardiac arrhythmias, and neurodegeneration, 616878) PMID:26805781; (biallelic; Metabolic encephalomyopathic crises, recurrent, with rhabdomyolysis, cardiac arrhythmias, and neurodegeneration, MIM#	616878); (biallelic; Metabolic encephalomyopathic crises recurrent with rhabdomyolysis cardiac arrhythmias and neurodegeneration, 616878) PMID:26805782 PMID:30245509
- TAOK1: red, (monoallelic; Developmental delay with or without intellectual impairment or behavioral abnormalities MIM#619575)
- TARDBP: green, (monoallelic; Amyotrophic lateral sclerosis 10, with or without FTD; Frontotemporal lobar degeneration, TARDBP-related (MIM#612069) PMID:20301761 PMID:18309045; (both monoallelic and biallelic; Amyotrophic lateral sclerosis 10, with or without FTD (MIM#612069)) PMID:20301761 PMID:21803454; (monoallelic; frontotemporal dementia with motor neuron disease MONDO:0017161) PMID:36247987
- TARS2 (threonyl-tRNA synthetase 2, mitochondrial): green, (biallelic; Combined oxidative phosphorylation deficiency 21, MIM# 615918) PMID:24827421 PMID:26811336; (biallelic; Combined oxidative phosphorylation deficiency 21 - 615918; Epilepsy) PMID:33153448 PMID:24827421
- TAT: green, (biallelic; Tyrosinemia, type II, MIM#	276600)
- TBC1D20: amber, (biallelic; Warburg micro syndrome 4, MIM#615663) PMID:24239381 | red, (biallelic; Warburg micro syndrome 4, MIM# 615663) PMID:32740904
- TBC1D23: green, (biallelic; Pontocerebellar hypoplasia type 11, 617695) PMID:28823707 PMID:28823706
- TBC1D24: green, (biallelic; Developmental and epileptic encephalopathy 16, MIM# 615338; Intellectual disability) PMID:21087195; (biallelic; Developmental and epileptic encephalopathy 16 MIM#615338; DOORS syndrome MIM#220500)
- TBC1D2B: green, (biallelic; Neurodevelopmental disorder with seizures and gingival overgrowth (NEDSGO), MIM#619323; Global developmental delay) PMID:32623794
- TBC1D7: red, (biallelic; Macrocephaly/megalencephaly syndrome, autosomal recessive MIM#248000) PMID:23687350 PMID:24515783
- TBCB (tubulin folding cofactor B): amber, (biallelic; Neurodevelopmental disorder with behavioural abnormalities and childhood onset spastic paraplegia, MIM# 621382)
- TBCD: green, (biallelic; Encephalopathy, progressive, early-onset, with brain atrophy and thin corpus callosum, MIM#617193) PMID:27666370 PMID:27666374
- TBCE: green, (biallelic; Encephalopathy, progressive, with amyotrophy and optic atrophy	617207); (biallelic; Hypoparathyroidism-retardation-dysmorphism syndrome, MIM# 241410) PMID:28138323 PMID:35935360; (biallelic; Encephalopathy, progressive, with amyotrophy and optic atrophy, OMIM #617207)
- TBCK: green, (biallelic; Hypotonia, infantile, with psychomotor retardation and characteristic facies 3, MIM# 616900) PMID:27040692 PMID:30103036
- TBK1: green, (monoallelic; Frontotemporal dementia and/or amyotrophic lateral sclerosis 4, MIM# 616439) PMID:20301623; (monoallelic; Amyotrophic lateral sclerosis 4 (MIM#616439; MONDO:0011223)) PMID:20301623 PMID:25803835; (monoallelic; frontotemporal dementia with motor neuron disease MONDO:0017161; Disorders of autophagy) PMID:38168426 PMID:38517332
- TBL1XR1: green, (monoallelic; Intellectual disability, autosomal dominant 41, MIM# 616944; Pierpont syndrome, MIM# 602342) PMID:26769062 PMID:30365874
- TBX19: green, (biallelic; Adrenocorticotropic hormone deficiency - 201400) PMID:31998673
- TCAP: green, (biallelic; Muscular dystrophy, limb-girdle, type 2G, 601954) PMID:25055047 PMID:22029105
- TCEAL1: amber, (x-linked; Neurodevelopmental disorder with gait disturbance, dysmorphic facies and behavioral abnormalities, X-linked, MIM# 301094)
- TCF4: green, (monoallelic; Pitt-Hopkins syndrome, MIM# 610954) PMID:18728071 PMID:22934316
- TCP1: green, (monoallelic; Intellectual developmental disorder with polymicrogyria and seizures, MIM# 621021) PMID:39480921
- TCTN1: green, (biallelic; Joubert syndrome 13, MIM#	614173) PMID:31302911 PMID:28631893
- TCTN2: green, (biallelic; Joubert syndrome 24, MIM#	616654) PMID:25118024 PMID:21565611
- TCTN3: green, (biallelic; Joubert syndrome 18, MIM# 614815; Orofaciodigital syndrome IV, MIM# 258860) PMID:22883145 PMID:25118024
- TDO2: red, (biallelic; Hypertryptophanemia MIM#600627; Disorders of histidine, tryptophan or lysine metabolism) PMID:28285122 PMID:27604308
- TDP1: amber, (biallelic; Spinocerebellar ataxia, autosomal recessive, with axonal neuropathy 1 , MIM# 607250) PMID:31182267 PMID:12244316
- TDP2: green, (biallelic; Spinocerebellar ataxia, autosomal recessive 23) PMID:31410782 PMID:30109272; (biallelic; Spinocerebellar ataxia, autosomal recessive 23, 616949) PMID:24658003 PMID:30109272
- TECPR2: green, (biallelic; Disorders of autophagy; hereditary spastic paraplegia 49 MONDO:0014016) PMID:33213269 PMID:34130600; (biallelic; Spastic paraplegia 49, autosomal recessive, 615031; Autonomic-sensory neuropathy) PMID:23176824 PMID:26542466; (biallelic; Spastic paraplegia 49, autosomal recessive; HSAN/SFN)
- TEFM: green, (biallelic; Combined oxidative phosphorylation deficiency 58, MIM# 620451) PMID:36823193
- TENM4 (teneurin transmembrane protein 4): amber, (monoallelic; tremor, hereditary essential, 5 MONDO:0014756) PMID:41449293 PMID:36689009
- TET2 (tet methylcytosine dioxygenase 2): red, (monoallelic; Dementia) PMID:32330418 PMID:31943063
- TET3 (tet methylcytosine dioxygenase 3): green, (both monoallelic and biallelic; Beck-Fahrner syndrome MIM#618798) PMID:36192301
- TF: green, (biallelic; 209300 Atransferrinemia; 209300 Atransferrinemia, Hypoferritinaemia) PMID:15466165 PMID:11110675
- TFAM: green, (biallelic; Mitochondrial DNA depletion syndrome 15 (hepatocerebral type)	MIM#617156) PMID:27448789 PMID:29021295
- TFE3: green, (x-linked; Intellectual developmental disorder, X-linked, syndromic, with pigmentary mosaicism and coarse facies, MIM# 301066; Intellectual disability) PMID:30595499 PMID:31833172
- TFG: green, (monoallelic; Hereditary motor and sensory neuropathy, Okinawa type, MIM# 604484) PMID:25098539 PMID:23553329; (biallelic; Spastic paraplegia 57, autosomal recessive, MIM# 615658) PMID:30467354 PMID:30157421
- TFR2: green, (biallelic; 604250 Hemochromatosis, type 3; HFE3) PMID:11313241 PMID:10802645
- TFRC: amber, (biallelic; Disorders of iron metabolism; TFRC-related combined immunodeficiency MONDO:0014760) PMID:26642240
- TGIF1: red, (monoallelic; Holoprosencephaly 4 MIM#142946)
- TGM6: red, (monoallelic; Spinocerebellar ataxia 35, 613908; Spinocerebellar ataxia 35) PMID:25253745 PMID:21106500
- TH: green, (biallelic; Tyrosine hydroxylase deficiency MONDO:0100064) PMID:20301334 PMID:20301610; (biallelic; Segawa syndrome, recessive, MIM# 605407; MONDO:0011551); (biallelic; Segawa syndrome, recessive , MIM#605407) PMID:17696123 PMID:11246459 | red, (biallelic; Segawa syndrome, recessive MIM#605407)
- THAP1: green, (both monoallelic and biallelic (but biallelic mutations cause a more severe disease form); Dystonia 6, torsion, 602629; Dystonia) PMID:21793105 PMID:22377579 | amber, (monoallelic; cervical dystonia; dystonia) PMID:38094642 PMID:33665847
- THG1L: amber, (biallelic; Spinocerebellar ataxia, autosomal recessive 28, MIM# 618800) PMID:27307223 PMID:30214071; (biallelic; Spinocerebellar ataxia, autosomal recessive 28 - 618800; Epilepsy) PMID:33682303
- THOC2: amber, (x-linked; Intellectual developmental disorder, X-linked 12 MIM#300957) PMID:29851191
- THSD1: amber, (monoallelic; subarachnoid hemorrhage) PMID:27895300
- TIA1: amber, (monoallelic; Amyotrophic lateral sclerosis 26 with or without frontotemporal dementia	619133) PMID:29235362 PMID:29886022; (other; Multisystem proteinopathy) PMID:36861178 PMID:29599744; (both monoallelic and biallelic; distal myopathy, Welander type MONDO:0011466) PMID:23401021
- TIAM1: green, (biallelic; Neurodevelopmental disorder with language delay and seizures, MIM# 619908)
- TIMCC: red, (monoallelic; Meniere's disease) PMID:40714634
- TIMM22: amber, (biallelic; Mitochondrial disease, MONDO:0044970, TIMM22-related) PMID:30452684
- TIMM29: red, (biallelic; Sengers syndrome MONDO:0008922, TIMM29-related) PMID:40022150
- TIMM50: green, (biallelic; 3-methylglutaconic aciduria, type IX, MIM#617698) PMID:27573165 PMID:30190335; (biallelic; 3-methylglutaconic aciduria, type IX, MIM# 617698) PMID:27573165 PMID:32369862
- TIMM8A: green, (x-linked; Deafness-Dystonia-Optic Neuronopathy Syndrome; Mohr-Tranebjaerg syndrome, MIM# 304700) PMID:11803487 PMID:11405816; (x-linked; Mohr-Tranebjaerg syndrome, MIM# 304700) PMID:11803487 PMID:11405816
- TIMMDC1: green, (biallelic; Mitochondrial complex I deficiency, nuclear type 31 MIM#618251) PMID:28604674 PMID:30981218
- TINF2 (TERF1 interacting nuclear factor 2): green, (monoallelic; Autosomal dominant dyskeratosis congenita 3, 613990; Revesz syndrome, 268130) PMID:18252230 PMID:21477109; (monoallelic; Revesz syndrome, MIM#	268130) PMID:21477109 PMID:18252230
- TK2: green, (biallelic; Mitochondrial DNA depletion syndrome 2 (myopathic type), 609560) PMID:33457207; (biallelic; Mitochondrial DNA depletion syndrome 2 (myopathic type), MIM# 609560; Progressive external ophthalmoplegia with mitochondrial DNA deletions, autosomal recessive) PMID:11687801 PMID:12391347; (biallelic; Mitochondrial DNA depletion syndrome 2 (myopathic type), MIM#609560; Progressive external ophthalmoplegia with mitochondrial DNA deletions, autosomal recessive ) PMID:25446393 PMID:16504786
- TLK2: amber, (monoallelic; Intellectual developmental disorder, autosomal dominant 57	MIM#618050) PMID:37662408 PMID:31558842
- TMEM106B: green, (monoallelic; Leukodystrophy, hypomyelinating 16, MIM#617964); (monoallelic; Hypomyelinating leukodystrophy 16, 617964) PMID:29186371 PMID:29444210 | amber, (monoallelic; Leukodystrophy, hypomyelinating, 16 (MIM #617964)) PMID:29186371 PMID:29444210
- TMEM126A: green, (biallelic; Disorders of complex I subunits and assembly factors; autosomal recessive optic atrophy, OPA7 type MONDO:0013069) PMID:29884839 PMID:33879611
- TMEM126B: green, (biallelic; mitochondrial complex 1 deficiency, nuclear type 29 MONDO:0032633) PMID:27374774 PMID:27374773; (biallelic; Mitochondrial complex I deficiency, nuclear type 29, MIM# 618250) PMID:27374774 PMID:27374773
- TMEM138: amber, (biallelic; Joubert syndrome 16, MIM#	614465)
- TMEM161B (transmembrane protein 161B): green, (biallelic; Neurodevelopmental disorder, MONDO:0700092, TMEM161B-related) PMID:37486637 PMID:36669109
- TMEM163: green, (monoallelic; Hypomyelinating leukodystrophy, MONDO:0019046) PMID:35455965; (monoallelic; Hypomyelinating leukodystrophy, MONDO:0019046)
- TMEM165: green, (biallelic; Congenital disorder of glycosylation, type IIk, MIM# 614727; TMEM165-CDG, MONDO:0013870) PMID:22683087 PMID:28323990
- TMEM167A: green, (biallelic; Microcephaly, epilepsy, and diabetes syndrome MONDO:0100328, TMEM167A-related)
- TMEM184B: green, (monoallelic; Neurodevelopmental disorder (MONDO:0700092), TMEM184B-related) PMID:39006436
- TMEM216: green, (biallelic; Joubert syndrome 2, MIM#	608091) PMID:20036350 PMID:20512146
- TMEM222: green, (biallelic; Neurodevelopmental disorder with motor and speech delay and behavioural abnormalities, MIM# 619470; Motor delay) PMID:33824500
- TMEM230: red, (monoallelic; Parkinson disease 21, MIM#616361) PMID:30804554 PMID:27270108
- TMEM231: amber, (biallelic; Joubert syndrome 20, MIM# 614970; Meckel syndrome 11 615397)
- TMEM237: green, (biallelic; Joubert syndrome 14, MIM#	614424)
- TMEM240: green, (monoallelic; Spinocerebellar ataxia 21, MIM#	607454) PMID:25070513
- TMEM43: amber, (monoallelic; Emery-Dreifuss muscular dystrophy 7, autosomal dominant MONDO:0013677) PMID:21391237 PMID:30311943
- TMEM63A: green, (monoallelic; Leukodystrophy, hypomyelinating, 19, transient infantile 618688) PMID:31587869
- TMEM63B: green, (monoallelic; Developmental and epileptic encephalopathy 118, MIM# 621250) PMID:37421948
- TMEM63C: green, (biallelic; Spastic paraplegia 87, autosomal recessive, MIM# 619966)
- TMEM65: amber, (biallelic; Mitochondrial disease, MONDO:0044970, TMEM65-related) PMID:28295037 PMID:41980949
- TMEM67: green, (biallelic; Joubert syndrome 6, MIM#	610688)
- TMEM70: green, (biallelic; Mitochondrial complex V (ATP synthase) deficiency, nuclear type 2, MIM# 614052) PMID:18953340 PMID:21147908 | amber, (biallelic; Mitochondrial complex V (ATP synthase) deficiency, nuclear type 2, MIM#614052) PMID:18953340 PMID:21147908
- TMPRSS6: green, (biallelic; IRIDA; 206200 Iron-refractory iron deficiency anemia) PMID:19357398 PMID:18408718
- TMTC3: green, (biallelic; Lissencephaly 8, MIM#617255) PMID:27773428 PMID:28973161
- TMX2: green, (biallelic; Microcephaly; ID) PMID:31735293 PMID:31586943
- TNK2 (tyrosine kinase non receptor 2): amber, (biallelic; severe infantile onset epilepsy) PMID:27977884 PMID:23686771
- TNNT1: amber, (biallelic; Nemaline myopathy 5, Amish type	MIM#605355) PMID:31970803
- TNPO2: green, (monoallelic; Intellectual developmental disorder with hypotonia, impaired speech, and dysmorphic facies, MIM# 619556) PMID:34314705; (monoallelic; Intellectual developmental disorder with hypotonia, impaired speech, and dysmorphic facies, MIM#	619556) PMID:34314705
- TNPO3: green, (monoallelic; Muscular dystrophy, limb-girdle, autosomal dominant 2, 608423) PMID:23667635 PMID:23543484
- TNRC6A: red, (monoallelic; Epilepsy, familial adult myoclonic, 6 MIM#618074) PMID:33040085
- TOMM7: green, (biallelic; Garg-Mishra progeroid syndrome, MIM# 620601) PMID:36299998 PMID:36282599
- TOMM70: amber, (biallelic; Mitochondrial disease, MONDO:0044970, TOMM70-related) PMID:31907385; (monoallelic; Leukodystrophy, MONDO:0019046, TOMM70-related) PMID:32356556
- TOP3A: green, (biallelic; Microcephaly, growth restriction, and increased sister chromatid exchange 2, MIM# 618097; Progressive external ophthalmoplegia with mitochondrial DNA deletions,) PMID:30057030 PMID:33631320
- TOR1A: green, (monoallelic; Autosomal dominant or sporadic dystonia (DYT1); Early-Onset Primary Dystonia) PMID:9288096 PMID:19955557
- TOR1AIP1: red, (biallelic; Dystonia, cerebellar atrophy, and cardiomyopathy) PMID:25425325
- TPK1: green, (biallelic; Thiamine metabolism dysfunction syndrome 5 (episodic encephalopathy type), MIM# 614458) PMID:22152682 PMID:33626592; (biallelic; Thiamine metabolism dysfunction syndrome 5 (episodic encephalopathy type); Dystonia); (biallelic; Thiamine metabolism dysfunction syndrome 5 (episodic encephalopathy type) MIM#614458)
- TPP1: green, (biallelic; Autosomal recessive spinocerebellar ataxia 7, 609270; Neuronal ceroid lipofuscinosis, 204500); (biallelic; Ceroid lipofuscinosis, neuronal, 2, MIM# 204500; MONDO:0008769) PMID:9295267 PMID:18684116; (biallelic; Ceroid lipofuscinosis, neuronal, 2, MIM# 204500; Parkinsonism) | red, (biallelic; Ceroid lipofuscinosis neuronal 2, MIM#204500) PMID:27217339
- TPP2: green, (biallelic; Immunodeficiency 78 with autoimmunity and developmental delay, MIM# 619220) PMID:25414442
- TPR: red, (biallelic; Intellectual developmental disorder, autosomal recessive 79, MIM# 620393) PMID:34494102
- TRA2B: green, (monoallelic; Ramond-Elliott neurodevelopmental syndrome, MIM# 621421)
- TRAF7: green, (monoallelic; Cardiac, facial, and digital anomalies with developmental delay, MIM#618164) PMID:29961569 PMID:27479843
- TRAK1: green, (biallelic; Developmental and epileptic encephalopathy 68, MIM# 618201) PMID:28940097 PMID:28364549; (biallelic; Epileptic encephalopathy, early infantile, 68, MIM# 618201) PMID:28940097 PMID:28364549
- TRAPPC10: green, (biallelic; Neurodevelopmental disorder with microcephaly, short stature, and speech delay, MIM# 620027) PMID:30167849
- TRAPPC11: green, (biallelic; Muscular dystrophy, limb-girdle, type 2S, 615356) PMID:23830518 PMID:26322222 | amber, (biallelic; Muscular dystrophy, limb-girdle, autosomal recessive 18 MIM# 615356) PMID:23830518 PMID:26322222
- TRAPPC12: green, (biallelic; Encephalopathy, progressive, early-onset, with brain atrophy and spasticity, MIM#617669) PMID:28777934
- TRAPPC2L: red, (biallelic; Encephalopathy, progressive, early-onset, with episodic rhabdomyolysis, 618331) PMID:30120216 PMID:32843486
- TRAPPC4: green, (biallelic; Neurodevelopmental disorder with epilepsy, spasticity, and brain atrophy, MIM# 618741) PMID:31794024
- TRAPPC6B: green, (biallelic; Neurodevelopmental disorder with microcephaly, epilepsy, and brain atrophy, MIM# 617862) PMID:28626029 PMID:28397838
- TRAPPC9: green, (biallelic; Intellectual developmental disorder, autosomal recessive 13	MIM#613192)
- TREM2: green, (biallelic; Polycystic lipomembranous osteodysplasia with sclerosing leukoencephalopathy 2, MIM#	618193) PMID:12080485 PMID:15883308; (biallelic; Polycystic lipomembranous osteodysplasia with sclerosing leukoencephalopathy 2, 618193) PMID:12080485 PMID:15883308; (biallelic; Polycystic lipomembranous osteodysplasia with sclerosing leukoencephalopathy 2, MIM# 618193; {Alzhieimer disease 17, susceptibility to}, MIM# 615080) PMID:12080485 PMID:15883308; (biallelic; Polycystic lipomembranous osteodysplasia with sclerosing leukoencephalopathy 2 MIM#618193) PMID:24910390
- TREX1: green, (both monoallelic and biallelic; Aicardi-Goutieres syndrome 1, dominant and recessive, MIM#	225750; Disorder of nucleotide metabolism); (both monoallelic and biallelic; Aicardi-Goutieres syndrome 1, dominant and recessive MIM#225750) PMID:20131292; (monoallelic; Retinal vasculopathy with cerebral leukoencephalopathy and systemic manifestations	MONDO:0008641) PMID:29380913 PMID:35699195; (monoallelic; Aicardi-Goutieres syndrome 1, dominant and recessive; Chilblain lupus) PMID:21937424; 2 more
- TRIM2: green, (biallelic; Charcot-Marie-Tooth disease, type 2R, MIM# 615490; MONDO:0014208) PMID:23562820 PMID:25893792
- TRIM32: green, (biallelic; Muscular dystrophy, limb-girdle, type 2H, 254110) | red, (biallelic; Muscular dystrophy, limb-girdle, autosomal recessive 8, 254110; ?Bardet-Biedl syndrome 11, 615988)
- TRIM37 (tripartite motif containing 37): green, (unknown)
- TRIM72: red, (biallelic; Limb girdle muscular dystrophy MONDO:0016971, TRIM72-related) PMID:40804694
- TRIM8: green, (monoallelic; Focal segmental glomerulosclerosis and neurodevelopmental syndrome, MIM# 619428; Intellectual disability) PMID:30244534 PMID:27346735
- TRIO: green, (monoallelic; Intellectual developmental disorder, autosomal dominant 44, with microcephaly MIM#617061; Intellectual developmental disorder, autosomal dominant 63, with macro)
- TRIP11: red, (biallelic) PMID:29872333 PMID:20089971
- TRIP12 (thyroid hormone receptor interactor 12): amber, (monoallelic; Intellectual developmental disorder, autosomal dominant 49	MIM#617752) PMID:32424948
- TRIP13 (thyroid hormone receptor interactor 13): amber, (biallelic; Mosaic variegated aneuploidy syndrome 3, MIM# 617598) PMID:28553959
- TRIP4: green, (biallelic; Spinal muscular atrophy with congenital bone fractures 1, MIM# 616866) PMID:26924529 | red, (biallelic; Spinal muscular atrophy with congenital bone fractures 1, MIM# 616866) PMID:26924529
- TRIT1: green, (biallelic; Combined oxidative phosphorylation deficiency 35, MIM#617873) PMID:32088416 PMID:24901367; (biallelic; Combined oxidative phosphorylation deficiency 35 MIM#617873) PMID:36049610
- TRMT1: green, (biallelic; Intellectual developmental disorder, autosomal recessive 68	MIM#618302) PMID:26308914
- TRMT10A: green, (biallelic; Microcephaly, short stature, and impaired glucose metabolism 1, MIM# 616033) PMID:26535115 PMID:4995728
- TRMT10C: green, (biallelic; Combined oxidative phosphorylation deficiency 30, MIM# 616974) PMID:27132592 PMID:33886802
- TRMT1L: red, (biallelic; Neurodevelopmental disorder, MONDO:0700092, TRMT1L-related) PMID:39786990
- TRMT5: green, (biallelic; Combined oxidative phosphorylation deficiency 26, MIM# 616539) PMID:26189817 PMID:35342985
- TRMU: green, (biallelic; Liver failure, transient infantile, MIM# 613070) PMID:19732863
- TRNT1: green, (biallelic; Retinitis pigmentosa and erythrocytic microcytosis, MIM# 616959; Sideroblastic anemia with B-cell immunodeficiency, periodic fevers, and developmental delay, MI) PMID:25193871 PMID:23553769
- TRPA1: amber, (monoallelic; Familial episodic pain syndrome type I; Episodic pain syndrome, familial,  615040) PMID:28314413 PMID:21468319 | red, (monoallelic; Episodic pain syndrome, familial, 1; HSAN/SFN) PMID:20547126
- TRPC3: amber, (monoallelic) PMID:25477146 PMID:26112884 | red, (monoallelic; ?Spinocerebellar ataxia 41 - 616410) PMID:32135163 PMID:25477146
- TRPM3: green, (monoallelic; Neurodevelopmental disorder with hypotonia, dysmorphic facies, and skeletal anomalies, with or without seizures, MIM# 620224) PMID:31278393 PMID:35146895; (monoallelic; Neurodevelopmental disorder with hypotonia, dysmorphic facies, and skeletal anomalies, with or without seizures, MIM# 620224) PMID:31278393
- TRPM6: green, (biallelic; Hypomagnesemia 1, intestinal, MIM#602014); (biallelic; Hypomagnesemia 1, intestinal MONDO:0011176, Disorders of magnesium metabolism) PMID:23942199 | red, (biallelic; Hypomagnesemia 1, intestinal, MIM# 602014) PMID:22982920
- TRPM7: green, (monoallelic; Familial primary hypomagnesaemia, MONDO:0018100, TRPM7-related) PMID:35561741 PMID:35712613
- TRPV1: amber, (monoallelic; Exertional heat stroke; rhabdomyolysis) PMID:32471784 | red, (biallelic; Channelopathy-associated congenital insensitivity to pain, autosomal recessive - MONDO:0009459)
- TRPV4: green, (monoallelic; HMSN, dHMN/dSMA; Hereditary motor and sensory neuropathy, type IIc, MIM# 606071) | red, (monoallelic; Spinal muscular atrophy, distal, congenital nonprogressive, 600175)
- TRRAP: green, (monoallelic; Developmental delay with or without dysmorphic facies and autism, MIM#618454) PMID:30827496 PMID:28628100
- TSC1: green, (monoallelic; Tuberous sclerosis 1, MIM# 191100)
- TSC2: green, (monoallelic; Tuberous sclerosis 2, MIM# 613254) PMID:21175459 PMID:30628968; (monoallelic; Tuberous sclerosis 2, MIM# 613254)
- TSEN15: amber, (biallelic; Pontocerebellar hypoplasia, type 2F MIM#617026)
- TSEN2: green, (biallelic; Pontocerebellar hypoplasia, type 2F, MIM#617026) PMID:23562994 PMID:18711368 | red, (biallelic; Pontocerebellar hypoplasia type 2B, 612389)
- TSEN34: red, (biallelic; ?Pontocerebellar hypoplasia type 2C, 612390); (biallelic; Pontocerebellar hypoplasia type 2C, MIM#612390)
- TSEN54: green, (biallelic; Pontocerebellar hypoplasia type 2A, MIM# 277470) | red, (monoallelic; adult-onset cerebellar ataxia) PMID:24938831; (biallelic; ?Pontocerebellar hypoplasia type 5 610204; Pontocerebellar hypoplasia type 4 225753) PMID:23177318
- TSFM: green, (biallelic; Combined oxidative phosphorylation deficiency 3 610505) PMID:31267352 PMID:17033963; (biallelic; Combined oxidative phosphorylation deficiency 3); (biallelic; Combined oxidative phosphorylation deficiency 3, MIM# 610505) PMID:25037205 PMID:22499341; (biallelic; Combined oxidative phosphorylation deficiency 3, MIM#610505)
- TSPOAP1: green, (biallelic; Dystonia 22, MIM# 620453) PMID:33539324; (biallelic; Dystonia, intellectual disability and cerebellar atrophy) PMID:33539324
- TSPYL1: green, (biallelic; Sudden infant death with dysgenesis of the testes syndrome - 608800; sudden infant death-dysgenesis of the testes syndrome MONDO:0012124) PMID:32885560 PMID:15273283
- TTBK2: green, (monoallelic; Spinocerebellar ataxia 11, 604432; Spinocerebellar ataxia 11)
- TTC19: green, (biallelic; Mitochondrial complex III deficiency nuclear type II, 615157; Mitochondrial complex III deficiency, nuclear type 2, 615157); (biallelic; Mitochondrial complex III deficiency, nuclear type 2, MIM#615157) PMID:21278747 PMID:23532514; (biallelic; Mitochondrial complex III deficiency, nuclear type 2, MIM#615157) PMID:40946707 PMID:37927170
- TTC8 (tetratricopeptide repeat domain 8): red, (biallelic; Bardet-Biedl syndrome 8, 615985)
- TTI1: green, (biallelic; Neurodevelopmental disorder with microcephaly and movement abnormalities, MIM# 620445) PMID:26539891 PMID:30315573
- TTN: green, (biallelic; dilated cardiomyopathy; Distal myopathy) | red, (biallelic; Congenital titinopathy; exercise intolerance) PMID:31353864
- TTPA: green, (biallelic; Ataxia with vitamin E deficiency; Early-onset ataxia and sensory axonal neuropathy similar to Friedreich s ataxia, head titubation, normal fat absorption unlike); (biallelic; Ataxia with isolated vitamin E deficiency MIM#277460; disorders of vitamins and cofactors) PMID:27604308 PMID:7719340; (biallelic; Ataxia with isolated vitamin E deficiency, MIM#	277460)
